# PREGABALIN

Organism: Homo sapiens
Source: Harmonizome dataset DGIdb Drug Targets 2026
Set type: drug
Association: protein-drug associations by data aggregation and curation
Measurement: association by data aggregation

Genes (29):
- CACNA1A (calcium voltage-gated channel subunit alpha1 A)
- CACNG4 (calcium voltage-gated channel auxiliary subunit gamma 4)
- CACNG7 (calcium voltage-gated channel auxiliary subunit gamma 7)
- CACNG5 (calcium voltage-gated channel auxiliary subunit gamma 5)
- CACNG6 (calcium voltage-gated channel auxiliary subunit gamma 6)
- CACNG3 (calcium voltage-gated channel auxiliary subunit gamma 3)
- CACNG8 (calcium voltage-gated channel auxiliary subunit gamma 8)
- CACNA2D4 (calcium voltage-gated channel auxiliary subunit alpha2delta 4)
- CACNA2D3 (calcium voltage-gated channel auxiliary subunit alpha2delta 3)
- CACNG2 (calcium voltage-gated channel auxiliary subunit gamma 2)
- CACNA2D1 (calcium voltage-gated channel auxiliary subunit alpha2delta 1)
- CACNB4 (calcium voltage-gated channel auxiliary subunit beta 4)
- CACNB1 (calcium voltage-gated channel auxiliary subunit beta 1)
- CACNB3 (calcium voltage-gated channel auxiliary subunit beta 3)
- NAT2 (N-acetyltransferase 2)
- CACNA1E (calcium voltage-gated channel subunit alpha1 E)
- CACNB2 (calcium voltage-gated channel auxiliary subunit beta 2)
- CACNA2D2 (calcium voltage-gated channel auxiliary subunit alpha2delta 2)
- COMT (catechol-O-methyltransferase)
- CACNG1 (calcium voltage-gated channel auxiliary subunit gamma 1)
- CACNA1I (calcium voltage-gated channel subunit alpha1 I)
- CACNA1G (calcium voltage-gated channel subunit alpha1 G)
- CACNA1B (calcium voltage-gated channel subunit alpha1 B)
- CACNA1F (calcium voltage-gated channel subunit alpha1 F)
- CACNA1H (calcium voltage-gated channel subunit alpha1 H)
- CACNA1D (calcium voltage-gated channel subunit alpha1 D)
- CACNA1S (calcium voltage-gated channel subunit alpha1 S)
- CACNA1C (calcium voltage-gated channel subunit alpha1 C)
- CYP2D6 (cytochrome P450 family 2 subfamily D member 6 (gene/pseudogene))

Link: https://dgidb.org/results?searchType=drug&searchTerms=PREGABALIN
